Organism: Rattus norvegicus
Source: Gene Ontology annotations
Aspect: biological process
Evidence codes: IEA electronic annotation; IEP expression pattern; ISO sequence orthology; ISS sequence or structural similarity

Genes annotated directly (5):
- Cxcl12 (C-X-C motif chemokine ligand 12): involved in, IEP PMID:25181476
- Cxcr4 (C-X-C motif chemokine receptor 4): involved in, IEP PMID:25181476
- Gsk3b (glycogen synthase kinase 3 beta): involved in, IEP PMID:20708505
- Kcnk4 (potassium two pore domain channel subfamily K member 4): involved in, ISS; IEA; ISO
- Nos3 (nitric oxide synthase 3): involved in, IEP PMID:28979692

GO term: response to ultrasound
Any process that results in a change in state or activity of a cell or an organism (in terms of movement, secretion, enzyme production, gene expression, etc.) as a result of an ultrasonic stimulus.
Identifier: GO:1990478
Parent terms: is a response to mechanical stimulus
